Organism: Homo sapiens
Source: Harmonizome dataset CTD Gene-Chemical Interactions
Set type: chemical
Association: gene-chemical associations by manual literature curation
Measurement: association by literature curation

Genes (564):
POR, DNAJA1, ANXA1, HNRNPUL1, WNT10A, BACH1, ECH1, SPARC, TNFSF11, CORO1A, PMPCA, USP11, CACYBP, CTNNB1, H2AX, NARS1, EGF, SLC39A8, HSPB1, CDK4, TNFRSF11B, DLD, PDGFRA, DNPEP, DR1,
HSP90B1, CDKN1A, CACNA1B, BCL2L1, PGR, AARS2, KIT, CHUK, CPPED1, PPARGC1A, BCAM, RNF181, GLG1, XRCC1, UBA1, TOR1AIP1, CCNB1, PSMA5, HDAC6, CASP9, GSK3B, S100A11, BACH2, IL2, GSR,
GALK1, RPL26, ACOX1, ABHD11, DNAJB1, CCND1, NFKBIA, SERPINB6, MT1A, AK3, AHSA1, NRAS, LEP, KYAT3, NIPSNAP2, PTH1R, VIM, CDH1, EIF2B4, GINS4, FOSL1, JAK1, AR, MAPK14, C11orf68,
HDHD2, NOTCH4, TESMIN, PPP5C, RAB22A, ANXA11, NQO1, CASP3, CHAT, DIABLO, PRDX6, TXN2, KCND3, CDKN1B, IDH3B, TAF15, PSMD13, MTHFS, GPX2, MMP2, NTPCR, TSHB, ARHGDIA, GSTZ1, LTA4H,
ALAD, KRT10, EIF2S1, RPS10, TNF, SORD, DCPS, CASP8, CAPNS1, CYP1A1, PLAA, NCOA2, NUP188, ERP29, RBM3, ETFDH, MTDH, ITGAV, VDR, CAP2, IL1A, SARS1, PHGDH, IGF1R, CDH2,
MNAT1, UBE2M, ALDH9A1, ACO1, ITGAM, CYP1A2, MLF2, GOT1, RAD23A, HIBADH, SERPINB2, FDXR, FLNC, TP63, BAG1, CAPZB, HSPA2, SIRT1, ATP5F1A, PSMD6, RPE, EPO, CTNNA1, MAP2K6, FOS,
ENO2, H1-10, SLC40A1, GDI1, STMN1, TXN, FASLG, PTGS2, MRPS9, TALDO1, SUCLG1, CS, USP10, AHR, ISOC2, GNPDA1, PACSIN2, SUCLG2, KITLG, DDAH2, PGK1, ANXA5, GPT, PDXK, YARS1,
IL1B, YWHAZ, ABRAXAS2, ALB, APPL1, ATP6V1A, AK1, CHMP4A, SENP1, PIR, STX12, CSNK1A1, VCP, CDC42, TGOLN2, RELA, PNPO, PCNA, PFDN1, MAPK8, GSTA4, MSH2, EIF2AK3, BCAT1, ACAT1,
PEF1, FOXO3, PCBP1, SRFBP1, RPS6KA3, BIN1, TAGLN2, IKBKB, CXCL2, BAD, USP15, CYP2E1, TXNDC17, JAG2, ERGIC1, ALDH6A1, RAC1, VDAC1, TP53I3, FAH, ACAT2, IL10, SMS, IL2RA, MAP3K5,
SNRPC, NAT1, SERBP1, EXOSC8, SLC11A2, SOD2, CNTF, RASSF1, KLK3, CREB1, PKM, CDK2, SUB1, EIF4E, NUDT2, DARS1, MAP2K4, IFNG, BAX, ATF1, GAPDH, RAN, CTNNA2, ARPC2, DAXX,
COTL1, SUCLA2, PDIA6, HSPA1B, MAP2K1, CDC42BPB, SOD1, NFKBIB, DNMT1, STAT1, PDXP, PML, NAXE, ARL3, PEBP1, RAB5B, RNPEP, EGFR, MDM2, SLC39A14, MPO, GSTM3, ACTBL2, G6PD, CCNE1,
HSPA9, SNX3, LDHB, BCL2A1, CDC20, TF, EIF3E, SQSTM1, PLIN1, GLRX3, TCF4, GSK3A, BCL2L2, CTSL, CFL2, ACAA2, PRPSAP1, CHMP4B, NANS, MAP2K3, BIRC3, ACHE, PRL, PRKAA1, TMPO,
POLDIP3, NOS3, NOTCH1, SP110, BID, GGT1, TUFM, PDIA2, PHB1, TP73, UGP2, LDHC, P2RX2, GLRX, ABCG2, MAPK3, NCF4, PRPF4, EIF1AD, GSTP1, HSD17B3, ENOPH1, HSF1, PGAM1, RPRD1B,
HAVCR1, NIPSNAP3A, CRYAB, CASP12, ELOC, CAT, YWHAG, HSPA5, ATP1A1, FZD7, CYP11A1, MAPK11, GSDME, CAVIN3, MAP2K2, ERCC1, MAPK12, MAPKAPK2, MAP1LC3B, ENO1, HSP90AB4P, GADD45A, CGA, SLC9A3, BICD2,
NCF1, NPEPPS, HMOX1, CCNA2, BBS1, ICAM1, NOS2, MMP9, FAS, ESR2, COL1A1, CIP2A, POLE3, EIF5A, IHH, TERT, ABCC1, TTLL12, RARS1, ESR1, AIFM1, OGG1, EIF3F, TUBG1, SLC2A1,
LACTB2, PPP2R1B, EPDR1, MAPK9, ACTB, GCLC, MCM7, ATP5F1B, PRDX1, ABHD10, CYP17A1, SRC, CRCP, TRMT1, GOT2, UBE2N, APOA1, USP14, CPT2, GARS1, LTN1, GPD2, MBP, JUN, A2M,
RABGGTA, NIF3L1, CRYZ, PRDX2, ME1, MCM4, CYBB, LGMN, GNPNAT1, PRDX3, GFUS, CDKN2A, EIF4EBP1, NIPSNAP1, SF3B4, HSPE1, ANKRD17, CYBA, HSPA4, IGF2BP2, NCF2, CAPG, NCSTN, SCRN2, DAP3,
GSS, SLC38A3, SPR, AARS1, GNPDA2, TPM2, PTEN, TSC2, CTSC, NAT2, AKR1B1, SEPTIN9, POMC, PAFAH1B3, MYC, PRAM1, MTHFD2, TPI1, FSCN1, RPS6, TGFB1, BLVRB, TLN1, FSHB, IDH1,
XPO1, RPS6KB1, PPIA, PLBD2, FBL, CDK1, ETFA, PPP2CA, TGFB1I1, CASP7, GFAP, ESD, JAK2, FADD, STAT3, ENDOG, MAD2L1, KIF5A, UCHL3, DDAH1, RO60, TP53, MT3, HAGH, COL6A1,
KEAP1, ADORA1, CHMP7, ST13, EEF1G, AHCY, HSPD1, NUP214, PLIN3, ATF4, CXCL1, SMN1, FOSB, PGLS, CDC27, APAF1, LANCL1, SUMO1, MTF1, DDT, LHB, PEPD, MAPK1, CTPS2, DNMT3A,
PFN2, CTNNBL1, CD2BP2, MPST, AKR1A1, SP1, HSPA1A, JAG1, DDIT3, NFKB1, CARHSP1, SEC24C, ACP5, LPL, HES1, TRAP1, CAMK2A, CXCL8, SERPINB8, TJP1, GPX5, NFE2L2, IL6, RIDA, TRIM25,
KRAS, OCLN, LGALS1, ACACA, CCS, TSFM, ADPRS, PTHLH, MKI67, ACADM, BKGD, BCL2, OAT, XPA, WARS1, LPCAT1, PARP1, SNAI1, PSMB1, BAG3, CYCS, TXNDC9, COL5A1, NUP160, CBR3,
MYL9, HIF1A, MAPK7, BIRC2, SHH, BLVRA, CAPZA1, TKT, GPX1, MTOR, AKT1, STAR, MT2A, FOSL2

Gene list: Cadmium Chloride
Link: http://ctdbase.org/detail.go?type=chem&acc=D019256
